Organism: Homo sapiens
Source: Probes & Drugs

Targets (4):
- ALKBH5 (alkB homolog 5, RNA demethylase): biochemical pActivity 6.15
- DHFR (dihydrofolate reductase): biochemical pActivity 8.74
- DHODH (dihydroorotate dehydrogenase (quinone)): inhibitor, modulator; biochemical pActivity 7.0; cellular pActivity 8.0; drug target
- REP: biochemical pActivity 7.66

Compound: BREQUINAR
